microRNA set: RHPN2
Species: Homo sapiens
Database: miEAA, miRTarBase mature

microRNAs (20):
hsa-miR-196a-3p, hsa-miR-100-5p, hsa-miR-5189-5p, hsa-miR-4696, hsa-miR-4793-3p, hsa-miR-939-3p, hsa-miR-612, hsa-miR-3187-5p, hsa-miR-6849-3p, hsa-miR-6512-3p, hsa-miR-3120-3p, hsa-miR-6720-5p, hsa-miR-661, hsa-miR-32-5p, hsa-miR-766-3p, hsa-miR-508-5p, hsa-miR-6860, hsa-miR-7703, hsa-miR-1285-3p, hsa-miR-451b
